filopodium assembly
Xenopus tropicalis, Gene Ontology annotations

The assembly of a filopodium, a thin, stiff protrusion extended by the leading edge of a motile cell such as a crawling fibroblast or amoeba, or an axonal growth cone.

Identifier: GO:0046847
Parent terms: is a plasma membrane bounded cell projection assembly
Aspect: biological process
Evidence codes: IBA biological aspect of ancestor

Genes annotated directly (3):
- fgd1 (FYVE, RhoGEF and PH domain containing 1): involved in, IBA
- fgd3 (FYVE, RhoGEF and PH domain containing 3): involved in, IBA
- fgd4 (FYVE, RhoGEF and PH domain containing 4): involved in, IBA
